microRNA set: GO0035435 phosphate ion transmembrane transport
Species: Mus musculus
Database: miEAA, miRWalk GO mature

microRNAs (4):
- mmu-miR-17-5p
- mmu-miR-19b-3p
- mmu-miR-301b-3p
- mmu-miR-340-5p
